Organism: Schizosaccharomyces pombe
Source: PomBase single-locus phenotype annotations

Genes whose perturbation gives this phenotype (2):
- cds1 (replication checkpoint kinase cds1): cds1+ (wild_type, Knockdown, microscopy) PMID:17304223; cds1delta (deletion, microscopy) PMID:17304223
- rad3 (ATR checkpoint kinase Rad3): rad3delta (deletion, microscopy) PMID:17304223

Phenotype: abnormal spatio-temporal regulation of replication fork localization
A cellular process phenotype observed in the vegetative growth phase of the life cycle in which the spatio-temporal pattern of localization of replication forks into nuclear foci is abnormal. Normally, replication forks appear organized into foci outside the nucleolus in early S phase. As S phase progresses, the number of foci first increases, then decreases, and the remaining foci concentrate within the nucleolus or at the nucleolar periphery. The last replication foci remaining at the end of S phase are one or two large spots at the nucleolar border.
Identifier: FYPO:0005165
Synonyms: abnormal spatio-temporal regulation of replication fork localisation; abnormal spatio-temporal regulation of replication fork localization during vegetative growth
Parent terms: is a abnormal cellular process during vegetative growth
